microRNA: hsa-mir-877
Species: Homo sapiens
Database: miRecords validated targets

Validated targets (6):
- EFNA5 (ephrin A5): PMID 21914725
- ELF1 (E74 like ETS transcription factor 1): PMID 21914725
- FXR2 (FMR1 autosomal homolog 2): PMID 21914725
- SCN3A (sodium voltage-gated channel alpha subunit 3): PMID 21914725
- SMG5 (SMG5 nonsense mediated mRNA decay factor): PMID 21914725
- TP53INP2 (tumor protein p53 inducible nuclear protein 2): PMID 21914725
